histone deacetylase activity, hydrolytic mechanism
Aspergillus nidulans FGSC A4, Gene Ontology annotations

Catalysis of the reaction: H2O + N6-acetyl-L-lysyl-[histone] = acetate + L-lysyl-[histone].

Identifier: GO:0141221
Synonyms: histone deacetylase activity, NAD-independent
Parent terms: is a histone deacetylase activity; is a hydrolase activity, acting on carbon-nitrogen (but not peptide) bonds, in linear amides
Child terms with annotated genes: histone H3K14 deacetylase activity, hydrolytic mechanism (1)
Aspect: molecular function
Evidence codes: IEA electronic annotation

Genes annotated directly (3):
- hdaA (histone deacetylase HDA1): enables, IEA
- hosA (histone deacetylase HOS2): enables, IEA
- rpdA (histone deacetylase RPD3): enables, IEA
